Organism: Danio rerio
Source: FishEnrichr library GO Biological Process 2018
Set type: genes annotated to a Gene Ontology biological process

Genes (49):
- brinp1 (BMP/retinoic acid inducible neural specific 1)
- brinp2 (BMP/retinoic acid inducible neural specific 2)
- brinp3a
- brinp3b (BMP/retinoic acid inducible neural specific 3b)
- casp3a (caspase 3, apoptosis-related cysteine peptidase a)
- cftr (CF transmembrane conductance regulator)
- cxcl11.7 (C-X-C motif chemokine ligand 11, tandem duplicate 7)
- cxcl18b (chemokine (C-X-C motif) ligand 18b)
- cxcl19 (chemokine (C-X-C motif) ligand 19)
- cxcl20 (chemokine (C-X-C motif) ligand 20)
- cxcl8a (C-X-C motif chemokine ligand 8a)
- cxcl8b
- cyp26a1 (cytochrome P450 family 26 subfamily A member 1)
- cyp2r1 (cytochrome P450 family 2 subfamily R member 1)
- gper1 (G protein-coupled estrogen receptor 1)
- hamp (hepcidin antimicrobial peptide)
- hhla2a
- hhla2b
- il13 (interleukin 13)
- il17a/f3 (interleukin 17a/f3)
- il17c (interleukin 17c)
- il17d (interleukin 17d)
- ldlra (low density lipoprotein receptor a)
- LOC100334604
- LOC101883994
- LOC103909728 (uncharacterized LOC103909728)
- LOC567656
- myod1 (myogenic differentiation 1)
- nr1h3 (nuclear receptor subfamily 1, group H, member 3)
- nr1h4 (nuclear receptor subfamily 1, group H, member 4)
- nr1h5 (nuclear receptor subfamily 1, group H, member 5)
- nrip1a (nuclear receptor interacting protein 1a)
- nrip1b (nuclear receptor interacting protein 1b)
- pparaa (peroxisome proliferator-activated receptor alpha a)
- pparab (peroxisome proliferator-activated receptor alpha b)
- pparda (peroxisome proliferator-activated receptor delta a)
- ppardb (peroxisome proliferator-activated receptor delta b)
- pparg (peroxisome proliferator-activated receptor gamma)
- raraa (retinoic acid receptor, alpha a)
- rarab (retinoic acid receptor, alpha b)
- rarga (retinoic acid receptor gamma a)
- rargb (retinoic acid receptor, gamma b)
- shpk (sedoheptulokinase)
- si:ch211-241b2
- si:ch211-24o10
- si:dkey-15j16
- si:dkey-22i16
- tet1 (tet methylcytosine dioxygenase 1)
- tet3 (tet methylcytosine dioxygenase 3)

Gene set: cellular response to lipid (GO:0071396)
